Organism: Homo sapiens
Source: Harmonizome dataset HMDB Metabolites of Enzymes
Set type: metabolite
Association: protein-metabolite associations by manual literature curation
Measurement: association by literature curation

Genes (34):
APOA1, APOA4, APOA5, APOB, APOC3, APOE, CD36, CEL, CES1, CETP, CPT1A, CPT1B, CPT2, DGAT1, DGAT2, LIPA, LIPC, LIPE, LIPF, LIPG, LPL, MGLL, MOGAT1, MOGAT2, MOGAT3,
MTTP, P4HB, PLB1, PNLIP, PNLIPRP1, PNLIPRP2, PNPLA3, PNPLA4, SLC27A1

Gene set: TG(20:3n6/20:3n6/22:5(7Z,10Z,13Z,16Z,19Z))
Link: http://www.hmdb.ca/metabolites/HMDB53878
